# ZNF334 (zinc finger protein 334)

Organism: Homo sapiens
Source: ChEA3 tissue library, hematopoietic
Content: genes co-expressed with the factor in samples of this tissue

Co-expressed genes (300):
AC079354.6, CLCA3P, ASPDH, VSIG8, CTC-507E12.1, GAPDHP39, SETP15, FP325331.1, CTD-2576D5.2, RP11-674I16.2, LRCH2, RP11-178D12.2, CCNJP1, CTAGE4, TRIM50, OR9S24P, RP11-40H19.1, PARS2, GYPE, RFFL, ZKSCAN4, RPL30P2, MCPH1, ZSCAN23, ZNF585B,
FPGT-TNNI3K, NT5DC3, FAM217B, RP11-462B18.1, EIF4HP2, IL3, RPSAP69, EP400P1, RP1-39G22.4, AC011742.3, TRIM69, RP13-977J11.5, NCOR1P1, SLC25A42, RP11-582E3.4, FABP5P5, ZNF528, RPS2P24, TRIM13, RP11-244J10.1, RP11-19N8.2, CRAT, RBISP2, RAD54B, COX7CP1,
TWNK, TRIM7, RP11-303G3.6, RP11-365F18.6, C19orf84, TMOD4, SLC25A27, AURKC, GATAD1, AC023271.1, MAGEF1, HIVEP2, CHRM3, USP9YP5, PDE4DIPP4, RP1-72A23.1, SLC38A9, CYP2R1, CTD-2349P21.1, CEP68, NSUN3, ATXN1, NCOR1P3, RP11-589F5.4, MRPL32,
RP4-669P10.19, GPAM, ZNF138, ENPP3, HEATR5A, MRPS36P3, IL12RB2, ZNF570, TMEM130, RPL7P61, XIRP2, RP11-124L9.2, RP11-592N21.1, RP11-114H24.4, PRPF39, RPL7AP65, MED20, CCDC40, CA13, RP11-461G12.2, ADGRG6, ZNF462, HACE1, DOCK5, ATP6V0A2,
RP11-400K9.2, NDST3, TPTE2P1, ARMC8, RPS10P3, CEP76, CFL2, USP30, SOBP, TMEM87B, COLEC10, RP11-158D2.1, OVGP1, ZNF446, EGFEM1P, LEO1, RBBP4P4, CDC42P3, EGLN3, AC012354.8, LYRM1, AFG2A, QTRT2, RP11-141C7.2, CH17-53B9.2,
JAM3, RP11-382N13.4, STK33, NKAPP1, RPL21P121, RAD50, CCDC73, TCEAL2, ALOX12P2, NPM1P39, FAM171B, HPS5, SMURF2P1, TFG, HMGN2P20, TMCO5A, TSC22D2, SEPTIN7P2, RAET1E, PAK4, UPK1A, TMCO4, TEAD4, ZC2HC1A, TMPRSS11CP,
MT-CYB, RP11-788M5.3, FAM32BP, RPL5P14, IFT25, MTX3, AC073264.10, ZBTB37, PRKG2, MFN1, PPP1R37, TANGO6, AC013262.1, WFDC11, MORN1, ABL2, CRIP3, CTC-232H10.1, ARMCX1, PAXBP1, MIEF2, RPS2P4, CTAGE14P, NR3C2, RP11-618I10.3,
PRMT1P1, CFAP52, CCDC196, MOGAT3, CCNJ, ALPK1, FAM204A, NDUFAF6, LINC00674, CLMB, GSG1L, KANSL1L, ARSL, CTC-543D15.1, CTD-3214H19.12, ATF2, RPL3P7, GRTP1, NEXMIF, ZNF37A, LIX1L, SMAD9, RPLP1P11, RP11-79P5.10, UBTFL8,
ANXA13, RPL7AP6, RRP36, RPS11P6, COL6A4P2, IPO11, LRRC56, SYNJ2BP, TACC2, FUBP1, RP11-24M17.3, ZNF224, TMPRSS13, RP11-33B1.1, NUMB, MED27, SLC19A2, FAM169BP, ABCA8, RPL29P11, ALDH1L1, RP11-295P9.2, FLJ42102, ZNF264, AL135787.1,
CTBP2P6, BNIP3P37, ZNF385C, TLCD3B, PCGF3, HAP1, RPL12P12, MACROD2, RPL13AP20, LRRC49, ADCYAP1R1, AC098824.6, RPL10AP6, PMPCB, SECISBP2, EYS, BEX1, EIF4EP3, ZG16, FBXO27, CFAP74, PIPSL, PROM2, BIVM, RP11-778D9.4,
RP11-820K3.3, PLAG1, RPL34P31, SULT2A1, WDR17, EIF2B2, SPINK2, KCTD9P4, GPRASP2, RP3-425C14.6, CELA2A, CLEC1A, ZNF543, RP1-296G17.3, GCFC2, TMEM80, EEF1A1P9, AC110926.4, KSR2, ZDHHC13, RP11-169L17.3, RP11-1305N21.3, HSBP1L1, XPNPEP3, RP3-347M6.2,
ZG16B, GATAD2B, MKRN9P, TXLNGY, RPL3P1, LRIG2, CHCHD7, NAA25, RP1-76C18.1, AC073065.3, LUC7L3, USP40, RPL4P5, EEF1A1P11, TRBJ2-2P, RPS3AP5, TMEM236, ZIK1P1, NPC1L1, SEC14L6, GLB1L3, CTD-2192J16.15, RNF207, SAMD5, AC004019.10
